Organism: Mus musculus
Source: miEAA, KEGG mature

microRNAs (73):
mmu-miR-1187, mmu-miR-1193-5p, mmu-miR-1195, mmu-miR-1199-5p, mmu-miR-122-5p, mmu-miR-124-3p, mmu-miR-1264-3p, mmu-miR-129-5p, mmu-miR-132-3p, mmu-miR-138-5p, mmu-miR-149-5p, mmu-miR-15a-5p, mmu-miR-181a-5p, mmu-miR-181b-1-3p, mmu-miR-1839-5p, mmu-miR-1967, mmu-miR-203-3p, mmu-miR-212-3p, mmu-miR-223-3p, mmu-miR-224-5p, mmu-miR-24-3p, mmu-miR-26a-5p, mmu-miR-297b-3p, mmu-miR-298-5p, mmu-miR-301b-3p,
mmu-miR-3089-5p, mmu-miR-30e-5p, mmu-miR-3105-5p, mmu-miR-329-3p, mmu-miR-335-3p, mmu-miR-340-5p, mmu-miR-342-3p, mmu-miR-344d-3p, mmu-miR-344e-3p, mmu-miR-3472, mmu-miR-362-3p, mmu-miR-363-5p, mmu-miR-377-3p, mmu-miR-379-5p, mmu-miR-410-3p, mmu-miR-425-5p, mmu-miR-466a-3p, mmu-miR-466a-5p, mmu-miR-466d-3p, mmu-miR-466d-5p, mmu-miR-466e-3p, mmu-miR-466e-5p, mmu-miR-466f-3p, mmu-miR-466i-3p, mmu-miR-466i-5p,
mmu-miR-466k, mmu-miR-466l-3p, mmu-miR-466l-5p, mmu-miR-466m-3p, mmu-miR-466n-3p, mmu-miR-466o-3p, mmu-miR-466p-5p, mmu-miR-466q, mmu-miR-467f, mmu-miR-467g, mmu-miR-500-3p, mmu-miR-501-3p, mmu-miR-511-3p, mmu-miR-582-5p, mmu-miR-669f-3p, mmu-miR-669m-3p, mmu-miR-706, mmu-miR-709, mmu-miR-758-3p, mmu-miR-760-5p, mmu-miR-804, mmu-miR-876-5p, mmu-miR-9-5p

microRNA set: Ferroptosis
